Organism: Macaca mulatta
Source: Gene Ontology annotations
Aspect: biological process
Evidence codes: IEA electronic annotation

Genes annotated directly: involved in, IEA (6):
- CNOT1 (CCR4-NOT transcription complex subunit 1)
- CNOT2 (CCR4-NOT transcription complex subunit 2)
- CNOT6 (CCR4-NOT transcription complex subunit 6)
- CNOT6L (CCR4-NOT transcription complex subunit 6 like)
- PAN2 (poly(A) specific ribonuclease subunit PAN2)
- PAN3 (poly(A) specific ribonuclease subunit PAN3)

GO term: positive regulation of cytoplasmic mRNA processing body assembly
Any process that increases the rate, frequency, or extent of the aggregation, arrangement and bonding together of proteins and RNA molecules to form a cytoplasmic mRNA processing body.
Identifier: GO:0010606
Parent terms: is a regulation of cytoplasmic mRNA processing body assembly; is a positive regulation of organelle assembly
Regulates: positively regulates P-body assembly
